Factor: HIF3A (hypoxia inducible factor 3 subunit alpha)
Organism: Homo sapiens
Source: ChIP-Atlas target genes
Method: ChIP-seq peaks within 1 kb of the transcription start site, averaged over public experiments; at most 1,000 genes are listed

Genes ranked by mean peak score (17):
HIF3A, VEZT, FGD6, TXNRD3, GAGE8, GAGE2E, GAGE2D, GAGE13, USP17L15, TFAM, PAIP1, SECISBP2, MRPS30, FBXO4, NOTCH2, NBPF1, RICTOR
